# ZNF750 (zinc finger protein 750)

Organism: Homo sapiens
Source: ChEA3 tissue library, ovary
Content: genes co-expressed with the factor in samples of this tissue

Co-expressed genes (300):
SDHAP1, AKR1B1P1, TLK2, BCL6, DRC11, CHMP3, YBX1P1, EFHD2, MPHOSPH9, AC006026.1, CKAP2L, NDUFB4, LENG9, ZCWPW2, CATSPERH, HECW2, CCT3, NPFFR1, RP11-597A11.4, TAS2R39, SETD6, GEMIN6, DELEC1, ARSF, BCL7B,
RPP14, MYT1L, CROCCP3, APOBEC3C, KCNAB1, OR2G3, C11orf42, RAC1P2, SCGB3A2, TRPV6, NUTM2A, MTND5P10, SLC24A1, RP11-449L13.2, DNAAF1, TLCD2, AURKB, AC064850.4, PSMD10P2, ENPP7P2, CCNHP1, RP11-362F19.2, PRELID3A, STARD8, STK11,
SPATA31G1, RP11-451G4.2, IFFO1, ZC3H12B, DCAF5, CHCHD3, GBP1P1, PCDHGA9, AICDA, GPM6A, LYSMD1, SLC18A1, FNBP4, ZNF767P, SLC25A48, UNGP1, FOSL1P1, WDR45, EIF3K, RP11-635N19.2, EMCN, ZNF302, BARD1, PNPO, ETFBKMT,
AC005176.2, ORC4, CTD-2528L19.4, VPS52, MRPL28, FOXL2NB, RAD51AP1P1, RP11-136I13.1, BLOC1S1, VANGL1, ARIH2P1, FTLP6, ZNF589, CTD-2049O17.1, TYR, MTND4P6, AC055733.1, C10orf143, RAC1P1, USP6, VDAC1P8, CADM1, BTBD18, HMGB1P8, TMC1,
MMEL1, IDNK, CA1, TBCK, RP11-536C10.12, RP11-514P8.6, SLC71A3P, DPY19L2P2, FUT1, KB-1980E6.2, PHACTR3, DNM1P51, LYPD4, FAT2, CSTL1, AC156455.2, YWHAEP5, CCNB3, ZFAND4, ATP7B, FTH1P3, RP5-994D16.12, ZNF419, HMGB3P24, CCDC121,
RBMS2P1, FKBP4P6, PQBP1, ZNF233, NPM1P14, LINC02898, RP1-296G17.3, CYP27C1, MAP3K12, SPMIP8, AC007163.1, ARRDC5, RP11-402K9.1, DROSHA, ST8SIA5, MTMR12, TTYH1, CLEC1A, CCR4, RP11-403D15.1, MAP3K7CL, EYA3, RP11-434C1.6, NCBP2AS2, SLC36A1,
SLC39A6, FAM133DP, CABP4, TRIM73, CLK2, SMC1B, LPAR4, RPSAP69, PIP5K1P1, CTD-2026D20.3, AC000367.1, UNC119B, JADE2, CRIPTOP6, CLK3, TUBBP1, CCDC90B, HNRNPA1P29, RP11-514O12.4, FXYD5, RASGRP3, RP11-62C3.10, AKAP4, CYP3A43, CES3,
STOML1, CA6, SIRAL2, CH17-64J14.4, SLC4A1, TRIOBP, POLR2D, PPP4R3C, TMEM182, NFXL1, LTBP2, RP13-395E19.4, CTC-458A3.1, MTERF4, SYCP1, MT-ND2, DMD, MAP1LC3B2, ASZ1, INPP4A, MTRFR, SHC4, PRORY, NANOG, SULT1C5P,
ZC3H12D, RP3-514P16.1, PAQR7, CCDC102B, GCM1, GMFG, RPGRIP1L, MARK3P1, ASAP2, ZNF827, MAN1C1, FBXW7, C4orf36, OR5F1, RP11-128A6.3, RP11-164H5.1, RP11-819M15.1, RPL29P14, AC008686.1, TCTN1, RP11-386I23.1, RPL7L1P12, GAPDHP27, PRSS3P5, ATAT1,
ADH7, RP11-701P16.3, CD3G, LILRB4, RPL7L1P11, ATCAY, SLC25A38, HMGB1P16, NPAP1P3, PSMB7P1, OAZ1, CH507-254M2.5, FBXO40, SPCS2P3, GMPS, HNRNPA1P24, RP11-266L9.1, CEACAMP2, GAD1, MLLT3, RP11-365F18.3, WASHC2FP, HMGB3P19, MIA, SHOX,
RP4-535B20.2, GTSF1L, ST3GAL2, AC016142.1, AC104981.1, AL133335.1, GLB1L, MMP12, PDE6A, RP11-617J18.1, MORN1, LCN15, USP12PY, AC091493.1, RP11-166J5.1, RP11-403I13.9, RPL32P3, OR7G1, IGHVII-53-1, SPACA7, RP11-692C23.1, UTP23, FTO, OSBPL9P4, AF121897.4,
GTF2IP12, COL28A1, GRIP2, CCT7P1, AC003045.1, OR4C14P, OR6C69P, NICN1, SULT1B1, LLPAC-136A2.1, LARP1BP1, KRT24, RP11-294C11.10, KCNJ2, DNAJC5B, RP11-22C8.1, POPDC2, CLASRP, RP11-648L3.1, TRIM22, RP5-1119A7.11, ZNF536, MTND2P5, RP13-492C18.2, MARCKSL1P2
